Centromeric protein E (CENPE)
Therapeutic Target Database, literature-reported target

Gene: CENPE
Synonyms: Centromere-associated protein E; CENPE; CENP-E
Class: TRAFAC class myosin-kinesin ATPase
Function: Essential for the maintenance of chromosomal stability through efficient stabilization of microtubule capture at kinetochores. Plays a key role in the movement of chromosomes toward the metaphase plate during mitosis. Is a slow plus end- directed motor whose activity is essential for metaphase chromosome alignment. Couples chromosome position to microtubule depolymerizing activity. The highly processive microtubule- dependent motor activity of CENPE servesto power chromosome congression and provides a flexible, motile tether linking kinetochores to dynamic spindle microtubules. Necessary for the mitotic checkpoint signal at individual kinetochores to prevent aneuploidy due to single chromosome loss. Required for the efficient recruitment of BUBR1, MAD1 and MAD2 to attached and newly unattached kinetochores. Stimulates mammalian BUBR1 kinase activity. Accumulates just before mitosis at the G2 phase of the cell cycle.

Drugs by highest clinical status
Terminated: GSK-923295 (inhibitor)
